Organism: Arabidopsis thaliana
Source: Gene Ontology annotations
Aspect: biological process
Further genes annotated only to more specific terms: 405
Evidence codes: IBA biological aspect of ancestor; IDA direct assay; IEA electronic annotation; IEP expression pattern; IGI genetic interaction; IMP mutant phenotype; ISS sequence or structural similarity; TAS traceable author statement

Genes annotated directly (183):
- AT1G53330: acts upstream of or within, IMP PMID:17028967
- AT2G35680: involved in, IMP PMID:29476828; IEA
- THAS1: acts upstream of or within, IMP PMID:18356490
- LOI1: acts upstream of or within, IMP PMID:17213228
- CAX4: acts upstream of or within, IMP PMID:19368667
- NUC: acts upstream of or within, IGI with MGP, AT1G14580, JKD, NUC PMID:26494755
- IDD4: acts upstream of or within, IMP PMID:26494755
- ACT7: acts upstream of or within, IMP PMID:12535345; IMP PMID:19304937
- ZIFL1: acts upstream of or within, IMP PMID:23524662
- AT1G64460 (phosphatidylinositol 4-kinase gamma-like protein): acts upstream of or within, IMP PMID:32788299
- EXO70A1: acts upstream of or within, IMP PMID:16942608
- ECA3: acts upstream of or within, IMP PMID:18567829
- TMO6: acts upstream of or within, IEP PMID:20220754
- ILR2: acts upstream of or within, IMP PMID:12904214
- PLDP1: acts upstream of or within, IGI with PLDP2 PMID:16384909 | involved in, IEA
- IAA31: acts upstream of or within, IMP PMID:18298415 | involved in, IBA; IEA
- POP2: acts upstream of or within, IMP PMID:23148892
- AT2G18840: involved in, IMP PMID:23832588
- TAA1: acts upstream of or within, IMP PMID:18394997
- DFB: acts upstream of or within, IMP PMID:21233333
- TSD2: acts upstream of or within, IMP PMID:17461780
- WAVH2: involved in, IMP PMID:22122664
- COPT1: acts upstream of or within, IMP PMID:14726516
- NOXY2: acts upstream of or within, IMP PMID:23370715 | involved in, IMP PMID:23370715
- RACK1C_AT: acts upstream of or within, IGI with ATARCA PMID:18947417
- EER5 (proteasome family protein): acts upstream of or within, IMP PMID:18429939
- AT1G60370: acts upstream of or within, IMP PMID:24212884 | involved in, IBA
- CINV1 (cytosolic invertase 1): acts upstream of or within, IMP PMID:17220200; IMP PMID:21441406
- ANL2: acts upstream of or within, IMP PMID:10402424
- AT5G49665: involved in, IMP PMID:22122664
- MYB61: acts upstream of or within, IMP PMID:22708996
- DOT5: acts upstream of or within, IMP PMID:18643975
- GRF1: acts upstream of or within, IMP PMID:22419826 | involved in, IBA
- RR2: acts upstream of or within, IMP PMID:23482873
- IAA20: acts upstream of or within, IMP PMID:18298415 | involved in, IBA; IEA
- MYB68: involved in, IMP PMID:37165773
- ADK: acts upstream of or within, IMP PMID:15618410
- AT5G66815: acts upstream of or within, IDA PMID:31056646 | involved in, IEA
- EMB1444: involved in, ISS
- WAV2: acts upstream of or within, IMP PMID:15659627
- AtHB23: involved in, IMP PMID:37165773
- TCP9: acts upstream of or within, IMP PMID:22718775
- DAR2: acts upstream of or within, IMP PMID:21749503
- MPK6: acts upstream of or within, IMP PMID:19832943
- P5CS1 (delta1-pyrroline-5-carboxylate synthase 1): acts upstream of or within, IMP PMID:17971042
- MCM2: acts upstream of or within, IMP PMID:19650778
- SFR6: acts upstream of or within, IGI with COB PMID:26655738
- CIPK8: acts upstream of or within, IMP PMID:18798873
- AT1G64625: involved in, ISS
- BIG: acts upstream of or within, IMP PMID:15681664
- PLT2: acts upstream of or within, IMP PMID:15454085; IGI with PLT1, AIL6 PMID:17960244 | involved in, IBA
- DGK7: acts upstream of or within, IMP PMID:16081412
- RR1: acts upstream of or within, IMP PMID:23482873
- IAA12: acts upstream of or within, IMP PMID:18258861
- AHL18: acts upstream of or within, IMP PMID:32164240
- RPT2a: acts upstream of or within, IMP PMID:17971041
- AT1G79950 (RAD3-like DNA-binding helicase protein): acts upstream of or within, IMP PMID:25516598
- PP2A-3: acts upstream of or within, IGI with CR4 PMID:26792519
- LRP1: acts upstream of or within, IMP PMID:18835563
- RALF1: involved in, IMP PMID:24458638
- CHC1: acts upstream of or within, IMP PMID:17827277
- AT1G47485: acts upstream of or within, IMP PMID:18315543 | involved in, IMP PMID:18315543
- UBP15 (ubiquitin-specific protease 15): acts upstream of or within, IMP PMID:18485060 | involved in, IEA
- ATPI4K ALPHA: acts upstream of or within, IMP PMID:34010411
- AIL5: acts upstream of or within, IMP PMID:20405311
- CLE40 (CLAVATA3/ESR-RELATED 40): involved in, IMP PMID:12743822
- AMP1: acts upstream of or within, IGI with MP PMID:17553903
- PIN4: acts upstream of or within, IMP PMID:11893337 | involved in, IBA
- AT3G15380: acts upstream of or within, IMP PMID:25008948 | involved in, IMP PMID:29284002
- PEN3: involved in, IMP PMID:20498067
- PLS: acts upstream of or within, IMP PMID:12172017
- PRL1: acts upstream of or within, IMP PMID:18223036
- RACK1B_AT: acts upstream of or within, IGI with ATARCA PMID:18947417
- BLOS1: involved in, IMP PMID:20971704
- LDL1: acts upstream of or within, IMP PMID:18835563
- HST: acts upstream of or within, IMP PMID:12620976
- NUC-L1: acts upstream of or within, IMP PMID:17369435
- AT5G56610 (Phosphotyrosine protein phosphatases superfamily protein): involved in, IMP PMID:29476828; IEA
- WAVH1: involved in, IMP PMID:22122664
- ABIL3: acts upstream of or within, IMP PMID:20345606
- AT3G62270: acts upstream of or within, IMP PMID:24114060
- LOX5 (PLAT/LH2 domain-containing lipoxygenase family protein): acts upstream of or within, IMP PMID:17369372
- AIL6: acts upstream of or within, IGI with PLT2, PLT1 PMID:17960244
- CTF7: acts upstream of or within, IMP PMID:23750584
- CYP705A5: acts upstream of or within, IMP PMID:18356490
- CPUORF7: involved in, ISS
- CLE22: acts upstream of or within, IMP PMID:23321419
- UBP16: acts upstream of or within, IGI with UBP15 PMID:18485060 | involved in, IEA
- FER (Malectin/receptor-like protein kinase family protein): involved in, IMP PMID:24458638
- BS1: acts upstream of or within, IEP PMID:20220754
- PME3: involved in, IMP (happens during response to zinc ion) PMID:23826687
- RGTB2: involved in, IMP PMID:25316062; IEA
- AT3G58830: involved in, IMP PMID:29476828
- ABCB25: acts upstream of or within, IMP PMID:19710232
- AT3G56370: acts upstream of or within, IMP PMID:31883775
- BPS1: acts upstream of or within, IMP PMID:15458645 | involved in, IEA
- COI1: acts upstream of or within, IMP PMID:27756820
- PUB4: acts upstream of or within, IGI with CLV3 PMID:25605779
- ROC7: acts upstream of or within, IMP PMID:10628867
- AT4G03090: acts upstream of or within, IMP PMID:31919300
- AT2G20830: acts upstream of or within positive effect, IMP PMID:35637390
- AT5G52710: involved in, IMP PMID:38689301
- HB-2: acts upstream of or within, IMP PMID:10477292
- HB53: acts upstream of or within, TAS PMID:15567172
- RHA1: acts upstream of or within, IMP PMID:18381353
- IAA30: acts upstream of or within, IMP PMID:18298415 | involved in, IBA; IEA
- PLDP2: acts upstream of or within, IGI with PLDP1 PMID:16384909 | involved in, IEA
- ABCG37: acts upstream of or within, IMP PMID:20498067
- TCTP (translationally controlled tumor protein): acts upstream of or within, IMP PMID:19060111
- GRF3: acts upstream of or within, IMP PMID:22419826; IMP PMID:26645252 | involved in, IBA
- CR4: acts upstream of or within, IGI with PP2A-3 PMID:26792519; IMP PMID:26792519
- NPC6: acts upstream of or within, IGI with NPC2 PMID:31400172
- GTE4: acts upstream of or within, IMP PMID:20032077
- CINV2: acts upstream of or within, IGI with CINV1 PMID:19470642
- TPS-CIN: acts upstream of or within, IMP PMID:25640950
- ROPGEF11 (rop guanine nucleotide exchange factor-like protein): acts upstream of or within, IMP PMID:20551316
- MOB1-like: involved in, IMP PMID:24201137
- ALA3 (aminophospholipid ATPase 3): acts upstream of or within, IMP PMID:18344284
- AGL12 (AGAMOUS-like 12): acts upstream of or within, IMP PMID:18203871
- ABCB19: acts upstream of or within, IMP PMID:17557805
- AT1G14580: acts upstream of or within, IGI with SCR, JKD PMID:26494755
- MGP: acts upstream of or within, IGI with MGP, AT1G14580, JKD, NUC PMID:26494755
- JKD: acts upstream of or within, IMP PMID:17785527; IGI with AT1G14580, SCR PMID:26494755
- A/N-InvA: acts upstream of or within, IMP PMID:21441406
- PIN1: acts upstream of or within, IMP PMID:9856939 | involved in, IBA
- ACC1: acts upstream of or within, IMP PMID:9449673
- AT5G11340: acts upstream of or within, IMP PMID:32457093
- MYC2: involved in, IMP PMID:17616737
- HD2B: acts upstream of or within, IMP PMID:28855334
- PHL1: involved in, IMP PMID:37165773
- LBD11: involved in, IGI with ASL9, LBD4, LBD11 PMID:34129827
- ER-ANT1: acts upstream of or within, IMP PMID:18296626
- RING1A: acts upstream of or within, IMP PMID:31919300
- AT4G30260: involved in, IMP PMID:23832588
- LHW: acts upstream of or within, IMP PMID:17626058 | involved in, IBA
- SNX1: acts upstream of or within, IMP PMID:16936718
- RGTB1: involved in, IMP PMID:25316062; IEA
- GRF2: acts upstream of or within, IMP PMID:26645252 | involved in, IBA
- BHLH32: acts upstream of or within, IEP PMID:20220754
- PLDEPSILON: acts upstream of or within, IMP PMID:19143999
- AT2G23440: acts upstream of or within, IDA PMID:31056646
- PERK4: acts upstream of or within, IMP PMID:19566594
- AT2G11890: acts upstream of or within, IMP PMID:24004165 | involved in, IBA
- CYP708A2: acts upstream of or within, IMP PMID:18356490
- ASL9: involved in, IGI with ASL9, LBD4, LBD11 PMID:34129827
- TPS1: acts upstream of or within, IMP PMID:32276986
- HBT (CDC27 family protein): acts upstream of or within, IMP PMID:9425146
- SCR: acts upstream of or within, IGI with AT1G14580, JKD PMID:26494755
- HDA3: acts upstream of or within, IMP PMID:28855334
- GRP-3: acts upstream of or within, IMP PMID:26939065
- MP: acts upstream of or within, IGI with AMP1 PMID:17553903 | involved in, IBA
- AT5G55580: acts upstream of or within, IMP PMID:21599977
- PLT1: acts upstream of or within, IMP PMID:15454085; IGI with PLT2, AIL6 PMID:17960244 | involved in, IBA
- WIN1: acts upstream of or within, IMP PMID:23321422
- RR12: acts upstream of or within, IMP PMID:23482873
- AT1G27565: involved in, IMP PMID:38689301
- NPC2: acts upstream of or within, IGI with NPC6 PMID:31400172
- CRF2: acts upstream of or within, IEP PMID:20220754
- RR10: acts upstream of or within, IMP PMID:23482873
- BIN4: acts upstream of or within, IMP PMID:18055605
- ARK2: acts upstream of or within, IMP PMID:17971038
- FLA1: acts upstream of or within, IMP PMID:21966441 | involved in, IBA
- PIN3: acts upstream of or within, IMP PMID:22519832 | involved in, IBA
- PSP: acts upstream of or within, IMP PMID:23771893
- DOT2: acts upstream of or within, IMP PMID:18643975
- 5PTASE13: acts upstream of or within, IMP PMID:18931139
- DGK2: acts upstream of or within, IMP PMID:16081412
- MED32: acts upstream of or within, IMP PMID:26195288 | involved in, IEA
- LBD4: involved in, IGI with ASL9, LBD4, LBD11 PMID:34129827
- HK5: involved in, IMP PMID:17202180
- SAG21: involved in, IMP PMID:21736589
- PKL: acts upstream of or within, IMP PMID:9204906
- TNO1: acts upstream of or within, IMP PMID:28399805
- LOX1: acts upstream of or within, IMP PMID:17369372
- AT3G51050: acts upstream of or within, IMP PMID:29722827
- AT3G23940: acts upstream of or within, IMP PMID:25399005
- AGB1: acts upstream of or within, IMP PMID:18397373
- EMB3011: involved in, IMP PMID:26237376
- BRX: acts upstream of or within, IMP PMID:11500536
- PAS1: acts upstream of or within, IMP PMID:9449673
- RID2: involved in, IMP PMID:14522871; IMP PMID:21401745
- AT1G01335: acts upstream of or within, IMP PMID:24479837 | involved in, IMP PMID:24479837
- NOV: acts upstream of or within, IMP PMID:19880797 | involved in, IBA

Genes annotated directly: involved in, IEA (30):
FLP UBP19 AT4G35660 MYB100 AT2G17080 AT4G35680 MYB22 CEP10 AT5G66816 BPS2 AT1G76220 AT1G76240 CEP7 AT3G51410 AT2G17070 AT3G50610 AT2G17680 AT4G35210 UBP17 MYB88 AT4G35200 AT3G51400 AT4G35690 AT4G35720 AT1G59835
UBP18 CEP8 AT1G20520 AT1G76210 AT4G35710

Genes annotated directly: involved in, IBA (4):
- PIN7 (Auxin efflux carrier family protein)
- AT1G47300 (F-box family protein)
- GRF4 (growth-regulating factor 4)
- FLA2 (FASCICLIN-like arabinogalactan 2)

Shown not to apply (1):
- TFL2 (uncharacterized protein): involved in, IMP PMID:9611176

GO term: root development
The process whose specific outcome is the progression of the root over time, from its formation to the mature structure. The root is the water- and mineral-absorbing part of a plant which is usually underground, does not bear leaves, tends to grow downwards and is typically derived from the radicle of the embryo.
Identifier: GO:0048364
Parent terms: is a plant organ development; part of root system development
Child terms with annotated genes: root morphogenesis (341); root meristem growth (16); stele development (1); post-embryonic root development (142); root cap development (15); adventitious root development (7); root regeneration (4); primary root development (45); root radial pattern formation (9)
